Organism: Homo sapiens
Source: miEAA, miRPathDB GO Molecular function mature

microRNAs (1):
hsa-miR-338-3p

microRNA set: pyruvate kinase activity
